Ncor2 (nuclear receptor co-repressor 2)
Mus musculus, TFLink, small-scale evidence

Targets (5):
- Hes1 (hes family bHLH transcription factor 1): chromatin immunoprecipitation assay, inferred by curator [GTRD, TRRUST]; PMID 18829436, 29087512, 27924024
- Klkb1 (kallikrein B, plasma 1): chromatin immunoprecipitation assay, inferred by curator [GTRD, TRRUST]; PMID 22695118, 29087512, 27924024
- Mybl2 (Myb proto-oncogene like 2): chromatin immunoprecipitation assay, inferred by curator [GTRD, TRRUST]; PMID 11997503, 29087512, 27924024
- Nfkbia (nuclear factor of kappa light polypeptide gene enhancer in B cells inhibitor, alpha): chromatin immunoprecipitation assay, inferred by curator [GTRD, TRRUST]; PMID 15811852, 29087512, 27924024
- Sirt1 (sirtuin 1): chromatin immunoprecipitation assay, inferred by curator [GTRD, TRRUST]; PMID 18829436, 29087512, 27924024
